Organism: Rattus norvegicus
Source: Rat Genome Database disease ontology annotations
Further genes annotated only to more specific terms: 1533
Evidence codes: ISO sequence orthology

Genes annotated directly (2):
- Fadd (Fas associated via death domain): ISO from CTD PMID:17656375
- Fgf3 (fibroblast growth factor 3): ISO from CTD PMID:17656375

Disease: Stomatognathic Diseases
General or unspecified diseases of the stomatognathic system, comprising the mouth, teeth, jaws, and pharynx.
Identifier: DOID:9001349
Synonyms: dental disease; dental diseases; mouth and tooth diseases; stomatognathic disease
Parent terms: is a disease
Child terms with annotated genes: tooth disease (240); mouth disease (1145); Jaw Diseases (560); Pharyngeal Diseases (498); Temporomandibular Joint Disorders (24); Stomatognathic System Abnormalities (650)
